# FYPO:0010088

Organism: Schizosaccharomyces pombe
Source: PomBase single-locus phenotype annotations

Genes whose perturbation gives this phenotype (1):
- lem2 (LEM domain nuclear inner membrane protein Heh1/Lem2): lem2-deltaBBM (partial_amino_acid_deletion, Overexpression, microscopy) PMID:41917004; lem2-deltaLEM(1-60) (partial_amino_acid_deletion, Overexpression, microscopy) PMID:41917004

Identifier: FYPO:0010088
